fatty-acyl-CoA biosynthetic process
Arabidopsis thaliana, Gene Ontology annotations

The chemical reactions and pathways resulting in the formation of a fatty-acyl-CoA, any derivative of coenzyme A in which the sulfhydryl group is in thiolester linkage with a fatty-acyl group.

Identifier: GO:0046949
Synonyms: fatty acyl CoA biosynthetic process; fatty-acyl-CoA anabolism; fatty-acyl-CoA biosynthesis; fatty-acyl-CoA formation; fatty-acyl-CoA synthesis
Parent terms: is a fatty-acyl-CoA metabolic process; is a acyl-CoA biosynthetic process; is a fatty acid derivative biosynthetic process
Aspect: biological process
Evidence codes: IBA biological aspect of ancestor; IDA direct assay

Genes annotated directly (1):
- ACOS5 (acyl-CoA synthetase 5): acts upstream of or within, IDA PMID:19218397 | involved in, IBA
